# Gonorrhea

Organism: Homo sapiens
Source: DisGeNET, all sources
Class: Disease or Syndrome

Score below 0.1, mostly text-mined (261):
ERBB2, BCL6, SULT2A1, ZAP70, BCL2, NR3C1, IL6, IRF4, SPACA9, SPG21, CXCL8, IL10, MME, TLR4, TNF, CD274, PWWP3A, C4BPA, C4BPB, CDH1, CEACAM3, CTNNB1, ESR1, CFH, HOXA10,
LEP, MET, ABCB1, SDC1, TP53, MTA2, CD163, GPRASP1, GKN1, NOD2, VOPP1, MUC16, THEMIS, ABCA4, ABL1, ABO, ADM, ADRB2, AFP, AGER, AHR, AMH, KLK3, ATM, CCND1,
CEACAM1, PRDM1, FOXL2, BRCA1, CALCR, CAT, CCND2, CD40LG, CD44, CDKN1A, CDKN1B, CDKN1C, CDKN2A, CDX2, CEACAM5, CLU, CCR4, CSF3, CSF3R, CYLD, CYP2D6, DPYD, ATN1, TSC22D3, E2F1,
TYMP, EGF, EGFR, EGR1, EMP1, DMTN, ERBB3, ERBB4, ERCC2, FDPS, FES, FKBP5, FOXF1, FOXO1, FLT4, MSTN, GLI2, GNA12, GRN, HINT1, HLA-F, HMGB1, IFNG, IGF2, IL2,
IL15, IL16, IL17A, ILF2, INPPL1, INSRR, IRF1, IRF2, ITGAV, JUN, KIF2A, L1CAM, MATN1, MAX, CD46, MMP8, MMP9, ABCC1, MTHFR, MTRR, MUC4, MUTYH, MYC, NDUFAB1, NFE2L2,
NME1, NPR2, FURIN, SLC26A4, SERPINA1, PIK3CA, PIK3CB, PIK3CD, PIK3CG, PTCH1, PTH, PTGS2, MOK, RAP1B, RGS3, RPE65, RRM1, SARS1, CXCL12, SKP2, SLPI, SNAI2, SPP1, STAT3, TAFAZZIN,
ZEB1, TRBV20OR9-2, TEAD4, TFF3, TFPI, TFRC, TGFB1, TGFB2, TLR2, TNFAIP3, TP73, TTR, TXN, TYMS, UMPS, UVRAG, VDAC1, VIP, XRCC1, CUL4B, PPFIA3, TP63, BECN1, URI1, APLN,
SQSTM1, SOCS3, ATG5, CKAP5, ZEB2, SCO2, HDAC6, MPZL2, NOD1, YAP1, MCRS1, CIB2, CIB1, POSTN, AHCYL1, ARPP21, HSPH1, PPARGC1A, MALT1, CKAP4, PRDM4, ACKR5, NID2, SIRT1, RAI14,
IL22, FOXP3, SOST, TMEM8B, IL17D, LZTFL1, SARS2, KIF26B, FBXW7, INTS13, MYDGF, SLC12A9, IL21, CPAT1, TNMD, NPVF, IFIH1, GATM, FTO, FSD1, ARHGAP24, FSD1L, BRSK1, HDGFL2, HAVCR2,
WDR20, CDCA5, CPXM2, GSC, RASSF6, MLKL, TIGIT, IL27, ADGRF1, TFAP2E, RD3, SOX2-OT, MALAT1, MIR139, MIR195, MIR200C, MIR21, MIR214, MIR215, MIR224, MIR23B, MIR93, MIR371A, MIR377, MIR451A,
MIR489, MIR503, MIR33B, MIR589, VPS9D1-AS1, MFT2, MIR1298, NNT-AS1, CCAT2, LOC107987479, H3P10

UMLS: C0018081
